# epidermolysis bullosa

Organism: Homo sapiens
Source: Harmonizome dataset DISEASES Text-mining Gene-Disease Association Evidence Scores
Set type: disease
Association: gene-disease associations from automated text-mining of biomedical literature
Measurement: association by text-mining

Genes (180):
COL7A1, LAMB3, LAMC2, COL17A1, KRT14, PLEC, KRT5, ITGB4, ITGA6, LAMA3, CD79A, KRT81, KRT9, KRT86, EXPH5, FERMT1, KRT1, LAMB2, DSP, FN1, DSG1, DST, FLII, KRT10, MED10,
NID1, FLG, LAMC1, KRT2, ASB14, TGM5, DES, KRT16, ELMO2, SPINK6, MMP1, FREM1, CDSN, COL16A1, SPINK9, BMP1, MATN1, KRTAP11-1, KRT6A, DSC2, DSG3, STS, JUP, APLF, KRT17,
FREM3, TGFBI, KRT6B, PKP1, TMIE, ERBIN, PCP2, AFP, NPNT, CD1B, IVL, GPC6, GFAP, ITGA3, DAPK3, C1orf167, ACHE, CPSF4, SLCO1B3, LAMB1, SNX9, MMP7, FREM2, KRT15, STUB1,
GRIP1, WARS1, LPP, G0S2, NHS, CD151, LINC00207, DUSP10, HNMT, MMP14, BHLHE22, VCL, UROS, CTNND1, DDN, CLEC2A, C3, AMELY, GPT2, SRRM2, MMP3, FRAS1, TMPRSS13, EPRS1, HBEGF,
AMELX, FCGR2B, BFSP2, CELSR3, AMBN, LYZ, KRT12, DUSP5, DMD, GPR148, CD44, TGM1, CHRNE, COL4A2, TDG, SOX18, CKAP5, RAET1E, ZNF436, COL4A5, GPR83, CFP, COL4A6, MBD4, SRRM1,
MMP9, HSPA8, MMP13, GLB1, PPL, KLK11, C5AR1, LAMA2, NCF1, FCGRT, KRT3, GBE1, ACP1, KRT4, GPT, PLOD1, DYNC1I2, TRADD, RAPGEF1, HSPA1B, DUSP6, GZMM, AMPD1, COL4A4, COL4A1,
FBN1, EEF1A1P6, DCN, ID3, GREM2, NEFM, PEPD, NHLRC1, LORICRIN, ATP2A2, PGM1, CD81, MBL2, RXRA, HSPA1A, GLI2, RICTOR, CCL19, EEF1A1, MAPK8, ANO1, FDPS, COL4A3, COL3A1, HSP90AA1,
P4HB, LUM, FURIN, ARG1, F8
